# CaMK IV-mediated phosphorylation of CREB

Organism: Homo sapiens
Source: miEAA, miRPathDB Reactome mature

microRNAs (12):
hsa-miR-579-3p, hsa-miR-100-5p, hsa-miR-30d-3p, hsa-miR-582-5p, hsa-miR-4301, hsa-miR-30a-3p, hsa-miR-5696, hsa-miR-664a-3p, hsa-miR-664b-3p, hsa-miR-30e-3p, hsa-miR-4760-3p, hsa-miR-185-5p
